Organism: Schizosaccharomyces pombe
Source: PomBase single-locus phenotype annotations

Genes whose perturbation gives this phenotype (7):
- alp1 (tubulin-specific chaperone cofactor D Alp1): tsm1-512 (unknown, Not assayed or wild type, cell growth assay) PMID:9649518; alp1-1315 (unknown, Not assayed or wild type, cell growth assay) PMID:17004072; alp1-t1 (unknown, Not assayed or wild type, cell growth assay) PMID:17004072
- cut1 (separase): cut1-206 (amino_acid_mutation, Not assayed or wild type, cell growth assay) PMID:9649518
- moe1 (translation initiation factor eIF3d): moe1delta (deletion, cell growth assay) PMID:12553909
- nuc2 (anaphase-promoting complex TPR lobe subcomplex subunit Apc3): nuc2-663 (amino_acid_mutation, Not assayed or wild type, cell growth assay) PMID:9649518
- cdc15 (F-BAR domain protein Cdc15): cdc15-140 (unknown, Not assayed or wild type, cell growth assay) PMID:9649518
- cut6 (acetyl-CoA/biotin carboxylase): cut6-81 (unknown, Not assayed or wild type, cell growth assay) PMID:9649518
- int6 (translation initiation factor): int6delta (deletion, cell growth assay) PMID:12553909

Phenotype: sensitive to TPCK
A phenotype observed in the vegetative growth phase of the life cycle in which cells show increased sensitivity to N-tosyl-L-phenylalanyl chloromethyl ketone (TPCK). Cells stop growing (and may die) at a concentration of TPCK that allows wild type cells to grow.
Identifier: FYPO:0002080
Synonyms: hypersensitive to TPCK; sensitive to N-tosyl-L-phenylalanyl chloromethyl ketone; sensitive to TPCK during vegetative growth
Parent terms: is a sensitive to protease inhibitor
